kinetochore assembly
Arabidopsis thaliana, Gene Ontology annotations

The aggregation, arrangement and bonding together of a set of components to form the kinetochore, a multisubunit complex that is located at the centromeric region of DNA and provides an attachment point for the spindle microtubules.

Identifier: GO:0051382
Parent terms: is a kinetochore organization; is a protein-containing complex assembly; is a membraneless organelle assembly
Child terms with annotated genes: CENP-A containing chromatin assembly (6)
Aspect: biological process
Evidence codes: IBA biological aspect of ancestor; IEA electronic annotation

Genes annotated directly (4):
- AT5G10710 (centromere protein O): involved in, IEA
- AT1G78790 (centromere protein X): involved in, IEA
- CENP-C (centromere protein C): involved in, IEA; IBA
- HTR12 (Histone superfamily protein): involved in, IBA; IEA

Genes annotated directly: involved in, IBA (14):
- MIS12 (minichromosome instability 12 (mis12)-like protein)
- AT5G65360 (Histone superfamily protein)
- AT5G10390 (Histone superfamily protein)
- AT5G12910 (Histone superfamily protein)
- HTR11 (histone 3 11)
- AT4G40040 (Histone superfamily protein)
- AT5G10400 (Histone superfamily protein)
- AT3G27360 (Histone superfamily protein)
- AT1G09200 (Histone superfamily protein)
- AT5G10980 (Histone superfamily protein)
- AT1G13370 (Histone superfamily protein)
- AT1G75600 (Histone superfamily protein)
- MGH3 (male-gamete-specific histone H3)
- AT4G40030 (Histone superfamily protein)

Further genes annotated to more specific terms (5):
AT4G37210, AT5G02520, EMB1674, GIP1, GIP2
